retrograde neuronal dense core vesicle transport
Macaca mulatta, Gene Ontology annotations

The directed movement of neuronal dense core vesicles along axonal microtubules towards the cell body.

Identifier: GO:1990049
Synonyms: retrograde dense core granule trafficking; retrograde dense core granule transport
Parent terms: is a retrograde axonal transport; is a vesicle transport along microtubule; is a dense core granule cytoskeletal transport
Aspect: biological process
Evidence codes: IBA biological aspect of ancestor

Genes annotated directly (3):
- KIF1C (kinesin family member 1C): involved in, IBA
- KIF1B (kinesin family member 1B): involved in, IBA
- KIF1A (kinesin family member 1A): involved in, IBA
